# Amyotrophic Lateral Sclerosis With Dementia

Organism: Homo sapiens
Source: DisGeNET, curated associations
Class: Disease or Syndrome

Associated genes (29):
- SQSTM1 (sequestosome 1): score 0.31; CTD; 1 papers
- C9orf72 (C9orf72-SMCR8 complex subunit): score 0.31; CTD; 1 papers
- CFAP410 (cilia and flagella associated protein 410): score 0.30; CTD; 1 papers
- CD40LG (CD40 ligand): score 0.30; CTD; 1 papers
- DPP6 (dipeptidyl peptidase like 6): score 0.30; CTD; 1 papers
- FUS (FUS DNA/RNA binding protein): score 0.30; CTD; 1 papers
- GFAP (glial fibrillary acidic protein): score 0.30; CTD; 1 papers
- GSR (glutathione-disulfide reductase): score 0.30; CTD; 1 papers
- GSTP1 (glutathione S-transferase pi 1): score 0.30; CTD; 1 papers
- MOBP (myelin associated oligodendrocyte basic protein): score 0.30; CTD; 1 papers
- NEK1 (NIMA related kinase 1): score 0.30; CTD; 2 papers
- PLA2G4A (phospholipase A2 group IVA): score 0.30; CTD; 1 papers
- PON1 (paraoxonase 1): score 0.30; CTD; 1 papers
- PTGS2 (prostaglandin-endoperoxide synthase 2): score 0.30; CTD; 2 papers
- ATXN2 (ataxin 2): score 0.30; CTD; 1 papers
- SLC1A2 (solute carrier family 1 member 2): score 0.30; CTD; 1 papers
- SLC6A1 (solute carrier family 6 member 1): score 0.30; CTD; 1 papers
- SOD1 (superoxide dismutase 1): score 0.30; CTD; 25 papers
- SOD2 (superoxide dismutase 2): score 0.30; CTD; 1 papers
- TP53 (tumor protein p53): score 0.30; CTD; 1 papers
- OPTN (optineurin): score 0.30; CTD; 2 papers
- SIGMAR1 (sigma receptor chaperone 1): score 0.30; CTD; 1 papers
- UNC13A (unc-13 homolog A): score 0.30; CTD; 1 papers
- SCFD1 (sec1 family domain containing 1): score 0.30; CTD; 1 papers
- TARDBP (TAR DNA binding protein): score 0.30; CTD; 6 papers
- CHMP2B (charged multivesicular body protein 2B): score 0.30; CTD; 1 papers
- TNFRSF21 (TNF receptor superfamily member 21): score 0.30; CTD; 1 papers
- DBR1 (debranching RNA lariats 1): score 0.30; CTD; 1 papers
- CAMK1G (calcium/calmodulin dependent protein kinase IG): score 0.30; CTD; 1 papers

UMLS: C0393554
